Disease: angiokeratoma
Species: Caenorhabditis elegans
Database: Alliance of Genome Resources disease annotations
Description: A vascular, horny neoplasm of the skin characterized by TELANGIECTASIS and secondary epithelial changes including acanthosis and hyperkeratosis.
Identifier: DOID:479
Synonyms: angiokeratoma of skin; Angiokeratomas; cutaneous angiokeratoma; skin angiokeratoma
Parent terms: is a skin hemangioma; is a Vascular Tissue Neoplasms
Evidence codes: IEA electronic annotation

Associated genes (1):
- gana-1 (Alpha-galactosidase): implicated via orthology, IEA based on NAGA (Hsa)
